# neurogenesis

Organism: Homo sapiens
Source: Harmonizome dataset GO Biological Process Annotations 2025
Set type: biological process
Association: gene-biological process associations from curated gene annotations
Measurement: association by literature curation

Generation of cells within the nervous system. (Gene Ontology, GO_0022008)

Genes (68):
- FAT4 (FAT atypical cadherin 4)
- DAGLB (diacylglycerol lipase beta)
- FGF19 (fibroblast growth factor 19)
- FGF16 (fibroblast growth factor 16)
- FGF23 (fibroblast growth factor 23)
- FGF5 (fibroblast growth factor 5)
- FGF17 (fibroblast growth factor 17)
- ASCL1 (achaete-scute family bHLH transcription factor 1)
- HAP1 (huntingtin associated protein 1)
- FGF18 (fibroblast growth factor 18)
- DHDDS (dehydrodolichyl diphosphate synthase subunit)
- FGF12 (fibroblast growth factor 12)
- TGFB2 (transforming growth factor beta 2)
- FTSJ1 (FtsJ RNA 2'-O-methyltransferase 1)
- METTL3 (methyltransferase 3, N6-adenosine-methyltransferase complex catalytic subunit)
- DCHS1 (dachsous cadherin-related 1)
- BTBD6 (BTB domain containing 6)
- FGF4 (fibroblast growth factor 4)
- FGF3 (fibroblast growth factor 3)
- CLN5 (CLN5 lysosomal BMP synthase)
- NR5A2 (nuclear receptor subfamily 5 group A member 2)
- SIX1 (SIX homeobox 1)
- FGF21 (fibroblast growth factor 21)
- ROGDI (rogdi atypical leucine zipper)
- NEUROD1 (neuronal differentiation 1)
- ERCC6 (ERCC excision repair 6, chromatin remodeling factor)
- CXCR4 (C-X-C motif chemokine receptor 4)
- SIX4 (SIX homeobox 4)
- FGF10 (fibroblast growth factor 10)
- FGF11 (fibroblast growth factor 11)
- BTBD1 (BTB domain containing 1)
- BTBD3 (BTB domain containing 3)
- PRDM12 (PR/SET domain 12)
- CHAC1 (ChaC glutathione specific gamma-glutamylcyclotransferase 1)
- PCSK9 (proprotein convertase subtilisin/kexin type 9)
- WNT2 (Wnt family member 2)
- CDK5RAP2 (CDK5 regulatory subunit associated protein 2)
- RITA1 (RBPJ interacting and tubulin associated 1)
- PALS1 (protein associated with LIN7 1, MAGUK p55 family member)
- NDUFS2 (NADH:ubiquinone oxidoreductase core subunit S2)
- FGF22 (fibroblast growth factor 22)
- VXN (vexin)
- GCM2 (GCM transcription factor 2)
- FGF8 (fibroblast growth factor 8)
- TRAK2 (trafficking kinesin protein 2)
- FGF9 (fibroblast growth factor 9)
- GCM1 (GCM transcription factor 1)
- RYK (receptor like tyrosine kinase)
- FGF6 (fibroblast growth factor 6)
- LPAR1 (lysophosphatidic acid receptor 1)
- KAT8 (lysine acetyltransferase 8)
- BTBD2 (BTB domain containing 2)
- FGF14 (fibroblast growth factor 14)
- MAPT (microtubule associated protein tau)
- EPHB1 (EPH receptor B1)
- METTL14 (methyltransferase 14, N6-adenosine-methyltransferase non-catalytic subunit)
- CDK6 (cyclin dependent kinase 6)
- FGF1 (fibroblast growth factor 1)
- FGF13 (fibroblast growth factor 13)
- WDR62 (WD repeat domain 62)
- FGF7 (fibroblast growth factor 7)
- CORIN (corin, serine peptidase)
- NTN5 (netrin 5)
- FGF20 (fibroblast growth factor 20)
- MESP1 (mesoderm posterior bHLH transcription factor 1)
- THOC2 (THO complex subunit 2)
- TRAK1 (trafficking kinesin protein 1)
- SPOCK1 (SPARC (osteonectin), cwcv and kazal like domains proteoglycan 1)

Link: http://amigo.geneontology.org/amigo/term/GO:0022008
